Organism: Homo sapiens
Source: GeneSigDB
Tissue: Kidney
Study organism: Human
Platform: Custom cDNA Array
Source paper: PMID 11493696, TableS21

Genes (23):
- ANGPTL4 (angiopoietin like 4)
- APOC1 (apolipoprotein C1)
- BHLHE41 (basic helix-loop-helix family member e41)
- CP (ceruloplasmin)
- EGLN3 (egl-9 family hypoxia inducible factor 3)
- ENO2 (enolase 2)
- ENPP3 (ectonucleotide pyrophosphatase/phosphodiesterase 3)
- FABP7 (fatty acid binding protein 7)
- FCGR3A (Fc gamma receptor IIIa)
- FN1 (fibronectin 1)
- HLA-DQB1 (major histocompatibility complex, class II, DQ beta 1)
- IGFBP3 (insulin like growth factor binding protein 3)
- LOX (lysyl oxidase)
- NNMT (nicotinamide N-methyltransferase)
- PLOD2 (procollagen-lysine,2-oxoglutarate 5-dioxygenase 2)
- PTPN21 (protein tyrosine phosphatase non-receptor type 21)
- RGS1 (regulator of G protein signaling 1)
- RNASET2 (ribonuclease T2)
- SCARB1 (scavenger receptor class B member 1)
- SLC2A1 (solute carrier family 2 member 1)
- TNFAIP6 (TNF alpha induced protein 6)
- VEGFA (vascular endothelial growth factor A)
- VWF (von Willebrand factor)

Signature: Kidney_Takahashi01_32genes
Table 2. Commonly up-regulated genes in clear cell renal cell carcinoma (RCC) Thirty-two genes or expressed sequence tags (ESTs) that are at least 3-fold up-regulated in at least 75% of RCC (n = 29). Average fold reflect average ratios of all nonflagged spots. Percentage of RCC is the fraction of tumors that had at least 2-fold up-regulation.
